Organism: Homo sapiens
Source: Harmonizome dataset GeneSigDB Published Gene Signatures
Set type: PubMedID
Association: gene-PubMedID associations by PubMedID of publication reporting gene signature
Measurement: association by data aggregation

Genes (27):
- CALM1 (calmodulin 1)
- CDC42EP1 (CDC42 effector protein 1)
- CNTFR (ciliary neurotrophic factor receptor)
- CRYGD (crystallin gamma D)
- EMD (emerin)
- F2 (coagulation factor II, thrombin)
- GPR162 (G protein-coupled receptor 162)
- GPS1 (G protein pathway suppressor 1)
- HSP90B1 (heat shock protein 90 beta family member 1)
- IRAG1 (inositol 1,4,5-triphosphate receptor associated 1)
- ISYNA1 (inositol-3-phosphate synthase 1)
- KRT37 (keratin 37)
- LAG3 (lymphocyte activating 3)
- MED15 (mediator complex subunit 15)
- MUC6 (mucin 6, oligomeric mucus/gel-forming (gene/pseudogene))
- MYBPH (myosin binding protein H)
- MYO7A (myosin VIIA)
- NCOR2 (nuclear receptor corepressor 2)
- NPRL2 (NPR2 like, GATOR1 complex subunit)
- NPTX1 (neuronal pentraxin 1)
- PGRMC1 (progesterone receptor membrane component 1)
- SERPINH1 (serpin family H member 1)
- SNCB (synuclein beta)
- TBXT (T-box transcription factor T)
- TMEM9 (transmembrane protein 9)
- TSPY10 (testis specific protein Y-linked 10)
- WT1 (WT1 transcription factor)

Gene list: 16217257-Table2
Study: PMID:16217257
Link: http://genesigdb.org/genesigdb/signaturedetail.jsp?signatureId=16217257-Table2
